Relations of Homo sapiens CPSF6 in curated interaction databases, through Pathway Commons

CPSF6 interacts with ACIN1 (BioGRID) [PMID 35271311]; ACTC1 (BioGRID) [PMID 30890647]; ACTG1 (BioGRID) [PMID 35831314]; ADAR (BioGRID) [PMID 32433965, 35271311]; ADARB1 (BioGRID) [PMID 32433965]; AGR2 (BioGRID) [PMID 30575818]; AKAP17A (BioGRID) [PMID 35271311]; AKAP8 (BioGRID) [PMID 35271311]; ALG13 (BioGRID) [PMID 29395067]; ALYREF (BioGRID) [PMID 35271311]; AMOTL1 (HPRD) [PMID 16055720]; ANAPC10 (HPRD) [PMID 16055720]; ANXA5 (IntAct/BioGRID) [PMID 27173435]; APBB1 (BIND/BioGRID) [PMID 16055720]; APEX1 (BioGRID) [PMID 28986522]; API5 (BioGRID) [PMID 35271311]; AQR (BioGRID) [PMID 35271311]; AR (IntAct/BioGRID) [PMID 33640491]; ARHGAP24 (BioGRID) [PMID 36168627]; ARID1A (HPRD) [PMID 16055720]; ARIH2 (BioGRID) [PMID 31253590]; ARL16 (BioGRID) [PMID 35844135]; ARL6IP4 (BioGRID) [PMID 35271311]; ARMC7 (IntAct/BioGRID/HPRD) [PMID 16189514, 25416956, 32296183]; ATF1 (BioGRID) [PMID 25192599].
CPSF6 interacts with ATP5PO (BioGRID) [PMID 35271311]; ATXN2L (BioGRID) [PMID 24981860]; BAG3 (IntAct/BioGRID) [PMID 32296183, 35066290]; BAP1 (BioGRID) [PMID 35446349]; BARD1 (BioGRID) [PMID 22990118]; BASP1 (BioGRID) [PMID 35831314]; BCAS2 (BioGRID) [PMID 35271311]; BCKDK (BioGRID) [PMID 35271311]; BCLAF1 (BioGRID) [PMID 35271311]; BCR (IntAct/BioGRID) [PMID 32707033]; BMI1 (IntAct) [PMID 34316702]; BRCA1 (IntAct/BioGRID) [PMID 29656893]; BRD4 (BioGRID) [PMID 35987950]; BRD7 (BioGRID) [PMID 30940648]; BUD13 (BioGRID) [PMID 35271311]; C8orf82 (BioGRID) [PMID 32877691]; CAAP1 (BioGRID) [PMID 35271311]; CAD (HPRD) [PMID 16055720]; CAMK1 (IntAct/BioGRID) [PMID 32707033]; CAND1 (IntAct/BioGRID) [PMID 21145461]; CAPRIN1 (BioGRID/HPRD) [PMID 11060040, 35831314]; CBLL1 (IntAct/BioGRID) [PMID 36266428]; CCAR1 (BioGRID) [PMID 35271311]; CCDC12 (BioGRID) [PMID 35271311]; CCDC8 (BioGRID) [PMID 24711643].
CPSF6 interacts with CCNF (BioGRID) [PMID 36114006]; CCNT1 (IntAct/BioGRID) [PMID 24981860]; CD81 (BioGRID) [PMID 23463506]; CDC40 (BioGRID) [PMID 35271311]; CDC5L (BioGRID) [PMID 35271311]; CDC73 (BioGRID) [PMID 35271311]; CDK5RAP2 (IntAct) [PMID 35709258]; CELF1 (BioGRID) [PMID 29395067]; CEP135 (IntAct) [PMID 35709258]; CEP152 (IntAct) [PMID 35709258]; CEP170 (IntAct) [PMID 35709258]; CFDP1 (HPRD) [PMID 16055720]; CFTR (IntAct) [PMID 36012204]; CHMP4C (BioGRID) [PMID 31586073]; CHTF18 (HPRD) [PMID 16055720]; CHTOP (BioGRID) [PMID 35271311]; CHUK (BioGRID) [PMID 35271311]; CLK2 (BioGRID) [PMID 35271311]; CLP1 (BioGRID/HPRD) [PMID 11060040]; CLTC (BioGRID) [PMID 35831314]; CMTR1 (BioGRID) [PMID 30320910]; COQ2 (IntAct/BioGRID) [PMID 29128334]; CPSF1 (BioGRID/HPRD) [PMID 16055720, 29395067, 35271311]; CPSF2 (BioGRID) [PMID 35271311]; CPSF3 (BioGRID) [PMID 35271311, 35831314].
CPSF6 interacts with CPSF4 (BioGRID) [PMID 35271311]; CPSF7 (IntAct/BioGRID) [PMID 22939629, 24981860, 26496610, 28514442, 33961781, 35271311 and 1 more]; CREBBP (BioGRID) [PMID 17172643]; CRNKL1 (BioGRID) [PMID 35271311]; CRTAP (BioGRID) [PMID 33961781, 35271311]; CSNK1A1 (BioGRID) [PMID 22939629]; CSNK2A1 (IntAct/BioGRID) [PMID 22113938]; CSTF1 (BioGRID) [PMID 35271311]; CSTF2 (BioGRID) [PMID 22939629, 35271311]; CSTF2T (BioGRID) [PMID 35271311]; CSTF3 (BioGRID) [PMID 35271311]; CTR9 (BioGRID) [PMID 35271311]; CTTN (BioGRID) [PMID 24981860]; CUL3 (IntAct/BioGRID) [PMID 21145461]; CUL4B (BioGRID) [PMID 28225217]; CUL7 (BioGRID) [PMID 24711643]; CWC15 (BioGRID) [PMID 35271311]; CWC22 (BioGRID) [PMID 35271311]; DAB2 (BioGRID) [PMID 22323290]; DAZL (BioGRID) [PMID 29395067]; DCAF13 (BioGRID) [PMID 24981860]; DDB1 (BioGRID) [PMID 35831314]; DDRGK1 (BioGRID) [PMID 32807901]; DDX17 (BioGRID) [PMID 26344197, 35271311]; DDX20 (BioGRID) [PMID 35271311].
CPSF6 interacts with DDX23 (BioGRID) [PMID 34079125, 35271311]; DDX39A (BioGRID) [PMID 35271311]; DDX39B (BioGRID) [PMID 35271311]; DDX3X (BioGRID/HPRD) [PMID 16055720, 35831314]; DDX41 (IntAct) [PMID 25920683]; DDX42 (BioGRID) [PMID 24981860, 35271311]; DDX5 (BioGRID) [PMID 26344197, 35271311]; DDX50 (BioGRID) [PMID 35271311]; DHX16 (BioGRID) [PMID 35271311, 35831314]; DHX30 (HPRD) [PMID 16055720]; DHX40 (BioGRID) [PMID 34079125]; DHX8 (BioGRID) [PMID 34079125, 35271311]; DHX9 (BioGRID) [PMID 35271311]; DIAPH1 (HPRD) [PMID 16055720]; DIDO1 (BioGRID) [PMID 35271311]; DLD (IntAct/BioGRID) [PMID 29128334]; DTX2 (BioGRID) [PMID 35198878]; DYNC1I2 (BioGRID) [PMID 35831314]; EED (BioGRID) [PMID 24457600]; EFTUD2 (BioGRID) [PMID 28515276, 35271311]; EIF4A3 (BioGRID) [PMID 29395067, 35271311]; EIF4G1 (BioGRID) [PMID 35831314]; EIF5A (BioGRID) [PMID 24981860]; ELAVL1 (BioGRID) [PMID 29395067, 35271311]; EP300 (BioGRID) [PMID 33742100].
CPSF6 interacts with EPRS1 (HPRD) [PMID 16055720]; ERCC3 (BioGRID) [PMID 35831314]; ERH (BioGRID) [PMID 35271311]; ESR1 (IntAct/BioGRID) [PMID 31527615]; ESR2 (IntAct/BioGRID) [PMID 21182203, 29509190]; EWSR1 (IntAct/BioGRID/HPRD) [PMID 16055720, 16189514, 35831314]; EZH2 (BioGRID) [PMID 24457600, 27634302]; FAM168A (BioGRID) [PMID 33961781]; FEM1A (BioGRID) [PMID 33961781]; FIP1L1 (BioGRID) [PMID 35271311]; FN1 (IntAct/BioGRID) [PMID 19738201]; FOLR1 (BioGRID) [PMID 34185411]; FUBP3 (BioGRID) [PMID 29395067]; FUS (BioGRID) [PMID 25192599]; FXR1 (BioGRID) [PMID 35194031]; FXR2 (BioGRID) [PMID 24778252]; FZR1 (BioGRID) [PMID 33306668]; G3BP1 (IntAct/BioGRID) [PMID 26777405, 34901782]; G6PD (BioGRID) [PMID 35271311]; GABARAP (IntAct) [PMID 20562859]; GABARAPL1 (IntAct) [PMID 20562859]; GABARAPL2 (IntAct) [PMID 20562859]; GAPDH (BioGRID) [PMID 35271311]; GEMIN4 (BioGRID) [PMID 35271311]; GEMIN5 (BioGRID) [PMID 35271311].
CPSF6 interacts with GIN1 (IntAct/BioGRID/HPRD) [PMID 16189514]; GLUD1 (BioGRID) [PMID 24981860]; GNS (BioGRID) [PMID 35831314]; GOLGA4 (BioGRID) [PMID 35831314]; GOPC (BioGRID) [PMID 33961781]; GSPT1 (BioGRID) [PMID 35831314]; HAPSTR1 (BioGRID) [PMID 35776542]; HAT1 (BioGRID) [PMID 35831314]; HCFC1 (BioGRID) [PMID 35271311]; HDAC4 (BioGRID) [PMID 27684187]; HDLBP (BioGRID) [PMID 36244648]; HLA-B (IntAct) [PMID 17353931]; HNRNPA0 (BioGRID) [PMID 35271311]; HNRNPA1 (BioGRID) [PMID 22446626, 34079125, 35271311]; HNRNPA2B1 (DIP/BioGRID) [PMID 24667498, 35271311]; HNRNPA3 (BioGRID) [PMID 35271311]; HNRNPC (BioGRID) [PMID 35271311]; HNRNPD (BioGRID) [PMID 35271311]; HNRNPDL (BioGRID) [PMID 35271311]; HNRNPF (BioGRID) [PMID 35831314]; HNRNPK (IntAct/BioGRID/HPRD) [PMID 16055720, 22960638, 35271311]; HNRNPL (BioGRID/HPRD) [PMID 16055720, 35271311]; HNRNPM (BioGRID) [PMID 35271311]; HNRNPR (BioGRID) [PMID 35271311]; HNRNPU (BioGRID/HPRD) [PMID 16055720, 35271311].
CPSF6 interacts with HNRNPUL1 (BioGRID) [PMID 35271311]; HNRNPUL2 (BioGRID) [PMID 35271311]; HSD17B10 (IntAct/BioGRID) [PMID 29128334]; HSPA8 (BioGRID) [PMID 32687490]; IGF2BP1 (BioGRID) [PMID 35271311]; IKBKE (IntAct) [PMID 17353931]; ILF2 (BioGRID) [PMID 35271311]; IPO5 (BioGRID) [PMID 35831314]; IPO9 (BioGRID) [PMID 35831314]; ISY1 (BioGRID) [PMID 35271311]; ITCH (BIND/IntAct/BioGRID/HPRD) [PMID 16055720, 26508657, 28514442, 35271311, 35831314]; ITSN2 (BioGRID) [PMID 22558309]; IWS1 (BioGRID) [PMID 35271311]; JMJD6 (IntAct/DIP/BioGRID) [PMID 24667498, 28514442, 33961781, 35271311]; JUN (IntAct) [PMID 25609649]; KCTD10 (BioGRID) [PMID 31280863]; KDF1 (BioGRID) [PMID 32239614]; KHDRBS1 (BioGRID) [PMID 35271311]; KHSRP (BioGRID) [PMID 26344197]; KIF5B (BioGRID) [PMID 35831314]; KLHL12 (IntAct/BioGRID/HPRD) [PMID 16189514]; LARP7 (BioGRID) [PMID 35271311]; LATS2 (IntAct/BioGRID) [PMID 32707033]; LENG8 (BioGRID) [PMID 35271311]; LEO1 (BioGRID) [PMID 35271311].
CPSF6 interacts with LIN28A (IntAct) [PMID 34816099]; LMNA (BioGRID) [PMID 22412018]; LRPAP1 (BioGRID) [PMID 24981860]; LRRK2 (IntAct) [PMID 31046837]; LSM2 (BioGRID) [PMID 35271311]; LSM4 (BioGRID) [PMID 35271311]; LSM6 (BioGRID) [PMID 35271311]; LUC7L2 (DIP/BioGRID) [PMID 24667498, 26186194]; MAGOH (BioGRID) [PMID 35271311]; MAGOHB (BioGRID) [PMID 35271311]; MAP1LC3A (IntAct) [PMID 20562859]; MAP4 (BioGRID) [PMID 35831314]; MAPT (IntAct) [PMID 35063084]; MAX (BioGRID) [PMID 22939629]; MDC1 (IntAct/BioGRID) [PMID 22990118, 29656893]; MEPCE (BioGRID) [PMID 35271311]; METTL14 (IntAct/BioGRID) [PMID 29507755]; METTL16 (BioGRID) [PMID 35271311]; METTL3 (BioGRID) [PMID 35271311]; MFAP1 (BioGRID) [PMID 24981860, 35271311]; MIR10B (BioGRID) [PMID 28431233]; MIR128-1 (BioGRID) [PMID 28431233]; MIR128-2 (BioGRID) [PMID 28431233]; MIR138-2 (BioGRID) [PMID 28431233]; MIR155 (BioGRID) [PMID 28431233].
CPSF6 interacts with MIR17 (BioGRID) [PMID 28431233]; MIR18B (BioGRID) [PMID 28431233]; MIR199A1 (BioGRID) [PMID 28431233]; MIR19A (BioGRID) [PMID 28431233]; MIR19B1 (BioGRID) [PMID 28431233]; MIR19B2 (BioGRID) [PMID 28431233]; MIR25 (BioGRID) [PMID 28431233]; MIR29A (BioGRID) [PMID 28431233]; MIR34A (BioGRID) [PMID 28431233]; MIR92A1 (BioGRID) [PMID 28431233]; MIR93 (BioGRID) [PMID 28431233]; MIRLET7A1 (BioGRID) [PMID 28431233]; MIRLET7B (BioGRID) [PMID 28431233]; MIRLET7C (BioGRID) [PMID 28431233]; MIRLET7D (BioGRID) [PMID 28431233]; MIRLET7F2 (BioGRID) [PMID 28431233]; MKNK1 (IntAct/BioGRID) [PMID 32707033]; MME (IntAct/BioGRID) [PMID 17342744]; MOSPD2 (IntAct) [PMID 29858488]; MRE11 (BioGRID/HPRD) [PMID 11060040, 35831314]; MRPS2 (BioGRID) [PMID 35271311]; MRPS23 (BioGRID) [PMID 35271311]; MRPS9 (BioGRID) [PMID 35271311]; MTMR2 (BioGRID) [PMID 35271311]; MTREX (BioGRID) [PMID 35271311].
CPSF6 interacts with MYC (BioGRID) [PMID 35013218, 36424410]; MYCN (BioGRID) [PMID 35013218]; MYL12B (IntAct/BioGRID) [PMID 27173435]; MYLK4 (IntAct/BioGRID) [PMID 32707033]; MYZAP (HPRD) [PMID 16055720]; NAA40 (BioGRID) [PMID 33916271]; NCBP1 (IntAct/BioGRID) [PMID 32960270, 35271311]; NCBP2 (BioGRID) [PMID 35271311]; NCBP3 (IntAct/BioGRID) [PMID 26382858, 32960270, 35271311]; NCK2 (IntAct/BioGRID/HPRD) [PMID 16189514, 32296183]; NCOA5 (BioGRID) [PMID 35271311]; NDUFA3 (BioGRID) [PMID 35271311]; NEDD4 (BIND/BioGRID/HPRD) [PMID 16055720]; NEK4 (IntAct/BioGRID) [PMID 25798074]; NEK7 (IntAct/BioGRID) [PMID 32707033]; NF2 (BioGRID) [PMID 26549023]; NFRKB (BioGRID) [PMID 35271311]; NKAP (BioGRID) [PMID 35271311]; NKTR (BioGRID) [PMID 35271311]; NONO (BioGRID) [PMID 22939629]; NPM1 (BioGRID) [PMID 21822216]; NR2C2 (BioGRID) [PMID 30463901]; NSRP1 (BioGRID) [PMID 24981860]; NTRK1 (BioGRID) [PMID 25921289]; NUDT21 (IntAct/DIP/BioGRID/HPRD) [PMID 11060040, 16055720, 16189514, 21295486, 22939629, 22960638 and 9 more].
CPSF6 interacts with NUFIP2 (BioGRID) [PMID 24981860]; NUP107 (BioGRID) [PMID 22939629]; NUP35 (BioGRID) [PMID 32344865]; NUP88 (BioGRID) [PMID 22939629]; NXF1 (BioGRID) [PMID 29395067]; OAT (BioGRID) [PMID 35271311]; OBSL1 (BioGRID) [PMID 24711643]; ODF2 (IntAct) [PMID 35709258]; OGT (BioGRID) [PMID 32994395]; OTUB2 (IntAct/BioGRID) [PMID 25416956]; P3H1 (BioGRID) [PMID 33961781, 35271311]; P3H2 (BioGRID) [PMID 33961781]; P3H3 (BioGRID) [PMID 35271311]; P3H4 (BioGRID) [PMID 35271311]; P4HA1 (BioGRID) [PMID 33961781, 35271311]; P4HA2 (BioGRID) [PMID 35271311]; P4HB (BioGRID) [PMID 35271311]; PA2G4 (IntAct/BioGRID) [PMID 27173435]; PABPC1 (BioGRID) [PMID 35831314]; PABPN1 (BioGRID) [PMID 35271311]; PAF1 (BioGRID) [PMID 35271311]; PAK2 (IntAct) [PMID 17353931]; PALM2AKAP2 (BioGRID) [PMID 35831314]; PAPOLA (BioGRID) [PMID 17172643]; PAPOLG (BioGRID) [PMID 35271311].
CPSF6 interacts with PARK7 (IntAct/BioGRID) [PMID 29128334]; PARP1 (BioGRID) [PMID 35013556]; PCF11 (BioGRID) [PMID 26344197, 35831314]; PDK4 (IntAct/BioGRID) [PMID 32707033]; PFDN2 (BioGRID) [PMID 35831314]; PHB1 (BioGRID) [PMID 27025967]; PHF3 (BioGRID) [PMID 35271311]; PHF5A (BioGRID) [PMID 35271311]; PHLPP1 (BioGRID) [PMID 33397691]; PLOD1 (BioGRID) [PMID 35271311]; PLRG1 (BioGRID) [PMID 35271311]; PLSCR1 (IntAct/BioGRID/HPRD) [PMID 16189514]; PNN (BioGRID) [PMID 35271311]; POLR2A (BioGRID/HPRD) [PMID 16055720, 35271311, 35831314]; POLR2B (BioGRID/HPRD) [PMID 16055720, 35271311]; POLR2C (BioGRID/HPRD) [PMID 16055720, 35271311]; POLR2D (BioGRID) [PMID 35271311]; POLR2E (BioGRID/HPRD) [PMID 16055720, 35271311]; POLR2I (BioGRID) [PMID 22939629]; POLR2K (BioGRID) [PMID 35271311]; POLR2M (HPRD) [PMID 16055720]; POLR3A (HPRD) [PMID 16055720]; PPHLN1 (BioGRID) [PMID 35271311]; PPIE (BioGRID) [PMID 35271311]; PPIG (BioGRID) [PMID 35271311].
CPSF6 interacts with PPIH (BioGRID) [PMID 35271311]; PPIL1 (IntAct/BioGRID) [PMID 25416956, 35271311]; PPIL4 (BioGRID) [PMID 24981860]; PPP1CA (BioGRID) [PMID 35271311]; PPP1CC (BioGRID) [PMID 35271311]; PPP1R10 (BioGRID) [PMID 24981860, 35271311]; PPP1R8 (BioGRID) [PMID 35271311]; PPP4R3A (BioGRID) [PMID 26344197]; PPWD1 (BioGRID) [PMID 35271311]; PQBP1 (BioGRID) [PMID 33961781, 35271311]; PRKCI (BioGRID) [PMID 35831314]; PRKCZ (IntAct/BioGRID) [PMID 32707033]; PRKN (BioGRID) [PMID 35256949, 35509820, 35987950]; PRMT1 (BioGRID) [PMID 34728620]; PRP4K (BioGRID) [PMID 24981860, 35271311]; PRPF19 (BioGRID) [PMID 35271311]; PRPF3 (BioGRID) [PMID 35271311]; PRPF31 (BioGRID) [PMID 35271311]; PRPF4 (BioGRID) [PMID 35271311]; PRPF40A (BioGRID) [PMID 16055720, 24981860, 35271311]; PRPF6 (BioGRID) [PMID 35271311]; PRPF8 (BioGRID/HPRD) [PMID 11060040, 16055720, 35271311]; PSMA5 (BioGRID) [PMID 35831314]; PSMB10 (BioGRID) [PMID 35271311]; PSMB7 (BioGRID) [PMID 35831314].
CPSF6 interacts with PSMC5 (BioGRID) [PMID 35831314]; PSMD2 (BioGRID) [PMID 35831314]; PSPC1 (BioGRID) [PMID 24981860]; PTBP1 (BioGRID/HPRD) [PMID 11060040, 35831314]; PTBP3 (IntAct) [PMID 22575643]; PTCH1 (BioGRID) [PMID 26885983]; PUF60 (BioGRID) [PMID 22939629]; PYHIN1 (BioGRID) [PMID 28077445]; RAD18 (BioGRID) [PMID 31076518]; RAF1 (IntAct/BioGRID) [PMID 36244648, 37045861]; RALY (BioGRID) [PMID 35271311]; RAPGEF2 (HPRD) [PMID 16055720]; RARA (BioGRID) [PMID 21822216]; RBBP6 (IntAct/BioGRID) [PMID 28514442, 32460013, 35271311]; RBM10 (BioGRID) [PMID 35271311]; RBM15 (BioGRID) [PMID 35271311]; RBM22 (BioGRID) [PMID 35271311]; RBM25 (BioGRID) [PMID 24981860]; RBM26 (BioGRID) [PMID 35271311]; RBM39 (BioGRID) [PMID 28302793]; RBM42 (BioGRID) [PMID 35271311]; RBM4B (BioGRID) [PMID 35271311]; RBM8A (BioGRID) [PMID 35271311]; RBMX (BioGRID) [PMID 35271311]; RC3H1 (BioGRID) [PMID 30209976].
CPSF6 interacts with RC3H2 (BioGRID) [PMID 30209976]; RELB (IntAct) [PMID 14743216]; RNF31 (BioGRID) [PMID 27545878]; RNH1 (BioGRID) [PMID 35831314]; RNPS1 (IntAct/BioGRID) [PMID 17353931, 35271311]; RPAP2 (HPRD) [PMID 16055720]; RPAP3 (BioGRID/HPRD) [PMID 16055720, 35831314]; RPRD1B (BioGRID) [PMID 35271311]; RPRD2 (BioGRID) [PMID 35271311]; RPS10 (BioGRID) [PMID 35831314]; RPS3A (HPRD) [PMID 16055720]; RSRP1 (BioGRID) [PMID 26186194]; RUNX1 (BioGRID) [PMID 28533407]; SAFB (BioGRID) [PMID 22939629, 35271311]; SAFB2 (BioGRID) [PMID 35271311]; SAP18 (BioGRID) [PMID 35271311]; SARNP (BioGRID) [PMID 35271311]; SART1 (BioGRID) [PMID 24981860, 35271311]; SCAF11 (BioGRID) [PMID 35271311]; SCAF4 (BioGRID) [PMID 35271311]; SCYL1 (BioGRID) [PMID 35271311]; SCYL2 (IntAct/BioGRID) [PMID 32707033]; SELENOH (BioGRID) [PMID 33961781]; SETD2 (BioGRID) [PMID 35271311]; SF3A2 (BioGRID) [PMID 35271311].
CPSF6 interacts with SF3B2 (BioGRID) [PMID 24981860]; SFPQ (BioGRID/HPRD) [PMID 11060040, 35831314]; SLTM (BioGRID) [PMID 35271311]; SMARCB1 (BioGRID) [PMID 26344197]; SMARCC1 (BioGRID/HPRD) [PMID 16055720, 26344197]; SMARCC2 (BioGRID) [PMID 26344197]; SMC2 (HPRD) [PMID 11060040]; SMG7 (BioGRID) [PMID 29395067]; SMN1 (BioGRID) [PMID 35271311]; SMN2 (BioGRID) [PMID 35271311]; SMURF1 (BioGRID) [PMID 23184937, 34662580]; SNAI1 (BioGRID) [PMID 29331416]; SND1 (IntAct/BioGRID) [PMID 27173435]; SNRNP200 (BioGRID) [PMID 35271311]; SNRNP40 (BioGRID) [PMID 35271311]; SNRNP70 (BioGRID) [PMID 29802200, 35271311]; SNRPB (BioGRID) [PMID 35271311]; SNRPB2 (IntAct/BioGRID) [PMID 27173435]; SNRPC (BioGRID) [PMID 35271311]; SNRPD1 (BioGRID) [PMID 35271311]; SNRPD2 (BioGRID) [PMID 35271311]; SNRPD3 (BioGRID) [PMID 35271311]; SNRPF (BioGRID) [PMID 35271311]; SNU13 (BioGRID) [PMID 35271311]; SNW1 (BioGRID) [PMID 20467437, 35271311].
CPSF6 interacts with SON (BioGRID) [PMID 35271311, 35831314]; SRPK1 (BioGRID) [PMID 35271311]; SRPK2 (IntAct/BioGRID) [PMID 23602568, 33961781, 35271311]; SRRM1 (BioGRID) [PMID 35271311]; SRRM2 (BioGRID) [PMID 35271311]; SRRT (BioGRID) [PMID 35271311]; SRSF1 (BioGRID) [PMID 35271311]; SRSF10 (BioGRID) [PMID 35271311]; SRSF6 (BioGRID) [PMID 35271311]; SRSF7 (HPRD) [PMID 16055720]; SRSF9 (BioGRID) [PMID 35271311]; SSU72 (BioGRID) [PMID 35271311]; ST13 (BioGRID) [PMID 35831314]; STAU1 (BioGRID) [PMID 30948266]; STRN (BioGRID) [PMID 22939629]; SUGP2 (BioGRID) [PMID 35271311]; SUPT5H (BioGRID) [PMID 29395067, 35271311]; SUPT6H (BioGRID) [PMID 35271311]; SUZ12 (BioGRID) [PMID 24457600]; SYF2 (BioGRID) [PMID 35271311]; SYK (IntAct/BioGRID) [PMID 32707033]; SYMPK (BioGRID) [PMID 29395067, 35271311]; SYNCRIP (BioGRID) [PMID 35271311]; TAF15 (BioGRID) [PMID 35271311]; TASOR (BioGRID) [PMID 35271311].
CPSF6 interacts with TBC1D2 (BioGRID) [PMID 22939629]; TBK1 (BioGRID) [PMID 37506885]; TCEA2 (BioGRID) [PMID 22939629]; TCERG1 (BIND/BioGRID) [PMID 16055720, 35271311]; TERF2 (BioGRID) [PMID 35271311]; THOC1 (BioGRID) [PMID 35271311]; THOC5 (BioGRID) [PMID 35271311]; THOC6 (BioGRID) [PMID 35271311]; THOC7 (BioGRID) [PMID 35271311]; THRAP3 (BioGRID/HPRD) [PMID 16055720, 35271311]; TJP1 (BioGRID/HPRD) [PMID 11060040, 35831314]; TMX1 (IntAct/BioGRID) [PMID 30021884]; TNIP2 (BioGRID) [PMID 27609421]; TNPO3 (BioGRID) [PMID 35271311]; TOE1 (BioGRID) [PMID 35271311]; TOLLIP (IntAct/BioGRID) [PMID 25416956]; TOP1 (BioGRID) [PMID 24981860]; TOX4 (BioGRID) [PMID 35271311]; TP53 (DIP) [PMID 24667498]; TP53BP1 (IntAct/BioGRID) [PMID 29656893]; TP53RK (BioGRID) [PMID 33961781]; TP63 (IntAct/BioGRID) [PMID 20085233]; TPRKB (BioGRID) [PMID 33961781]; TRA2A (BioGRID) [PMID 35271311]; TRA2B (BioGRID) [PMID 35271311].
CPSF6 interacts with TRAP1 (IntAct/BioGRID) [PMID 27173435]; TRIM31 (BioGRID) [PMID 34650049]; TRIM33 (BioGRID) [PMID 36261009]; TRIM37 (BioGRID) [PMID 32908313]; TRIM67 (BioGRID) [PMID 36215168]; TRIP4 (BioGRID) [PMID 27684187]; TTN (BioGRID) [PMID 22939629]; TXNDC9 (BioGRID) [PMID 26344197]; TXNL4A (BioGRID) [PMID 35271311]; U2AF1 (HPRD) [PMID 11060040]; U2AF2 (BioGRID/HPRD) [PMID 11060040, 22939629, 26641092, 35831314]; UBAC1 (IntAct/BioGRID/HPRD) [PMID 16189514]; UBAP2L (BioGRID/HPRD) [PMID 16055720, 22939629, 35831314]; UBE2N (IntAct/BioGRID) [PMID 27173435]; UBQLN4 (IntAct/BioGRID/HPRD) [PMID 16713569]; UFL1 (BioGRID) [PMID 32807901]; URI1 (HPRD) [PMID 16055720]; USP10 (BioGRID) [PMID 32382008]; USP21 (IntAct/BioGRID) [PMID 32296183]; USP39 (BioGRID) [PMID 35271311]; VIM (BioGRID) [PMID 35831314]; VIRMA (IntAct/BioGRID) [PMID 29507755, 35271311]; VPS26A (IntAct/BioGRID) [PMID 26496610]; WBP11 (BioGRID) [PMID 22939629]; WBP2 (HPRD) [PMID 16055720].
CPSF6 interacts with WBP4 (IntAct/BioGRID) [PMID 16055720]; WDR33 (BioGRID) [PMID 35271311]; WDR5 (BioGRID) [PMID 33022573, 35831314]; WDR76 (BioGRID) [PMID 31353912]; WDR82 (BioGRID) [PMID 35271311]; WTAP (BioGRID) [PMID 35271311]; WWOX (BIND/IntAct/BioGRID/HPRD) [PMID 16055720, 24550385, 32296183]; WWP1 (IntAct/BioGRID/HPRD) [PMID 10688190, 16189514, 19447967, 28514442, 33961781, 35271311]; WWP2 (IntAct/BioGRID/HPRD) [PMID 16189514, 28514442, 31048545, 33961781, 35271311]; XAB2 (BioGRID) [PMID 35271311]; XPO1 (BioGRID) [PMID 26673895]; XRCC6 (BioGRID) [PMID 30585729]; XRN2 (BioGRID) [PMID 29395067]; YAP1 (BioGRID) [PMID 30472188]; YBX1 (HPRD) [PMID 16055720]; YES1 (IntAct/BioGRID) [PMID 32296183]; YLPM1 (BioGRID) [PMID 35271311]; YTHDC1 (BioGRID) [PMID 35271311]; YWHAB (BioGRID) [PMID 35831314]; YY1 (BioGRID) [PMID 24981860]; ZBTB8B (BioGRID) [PMID 22939629]; ZC3H11A (BioGRID) [PMID 35271311]; ZC3H14 (BioGRID) [PMID 35271311]; ZC3H18 (BioGRID) [PMID 35271311]; ZC3H4 (BioGRID) [PMID 35271311].
CPSF6 interacts with ZCCHC10 (BioGRID) [PMID 35271311]; ZCCHC8 (BioGRID) [PMID 35271311]; ZFC3H1 (BioGRID) [PMID 35271311]; ZFR (BioGRID) [PMID 35271311]; ZMYND19 (IntAct/BioGRID) [PMID 32296183]; ZNF318 (BioGRID) [PMID 35271311]; ZNF326 (BioGRID) [PMID 35271311]; ZNF638 (BioGRID) [PMID 35271311]; ZNF830 (BioGRID) [PMID 35271311]; ZRANB1 (BioGRID) [PMID 35944360].
CPSF6 is in a complex with ACIN1 (CORUM) [PMID 12226669]; ALYREF (CORUM) [PMID 12226669]; AQR (CORUM) [PMID 12226669]; BCAS2 (CORUM) [PMID 12226669]; BUD13 (CORUM) [PMID 12226669]; BUD31 (CORUM) [PMID 12226669]; CACTIN (CORUM) [PMID 12226669]; CAPRIN1 (CORUM) [PMID 11060040]; CD2BP2 (CORUM) [PMID 12226669]; CDC40 (CORUM) [PMID 12226669]; CDC5L (CORUM) [PMID 12226669]; CDK12 (CORUM) [PMID 12226669]; CFAP20 (CORUM) [PMID 12226669]; CIRBP (CORUM) [PMID 12226669]; CLP1 (CORUM) [PMID 11060040]; CPSF3 (CORUM) [PMID 11060040]; CPSF7 (CORUM) [PMID 11060040]; CRNKL1 (CORUM) [PMID 12226669]; CTNNBL1 (CORUM) [PMID 12226669]; CWC15 (CORUM) [PMID 12226669]; CWC22 (CORUM) [PMID 12226669]; DDX17 (CORUM) [PMID 12226669]; DDX23 (CORUM) [PMID 12226669]; DDX39B (CORUM) [PMID 12226669]; DDX3X (CORUM) [PMID 12226669].
CPSF6 is in a complex with DDX41 (CORUM) [PMID 12226669]; DDX46 (CORUM) [PMID 12226669]; DDX5 (CORUM) [PMID 12226669]; DHX15 (CORUM) [PMID 12226669]; DHX16 (CORUM) [PMID 11060040, 12226669]; DHX38 (CORUM) [PMID 12226669]; DHX8 (CORUM) [PMID 12226669]; DHX9 (CORUM) [PMID 12226669]; DNAJC8 (CORUM) [PMID 12226669]; EFTUD2 (CORUM) [PMID 12226669]; EIF4A3 (CORUM) [PMID 12226669]; ERCC3 (CORUM) [PMID 11060040]; ESS2 (CORUM) [PMID 12226669]; EWSR1 (CORUM) [PMID 16055720]; GTF2H4 (CORUM) [PMID 11060040]; HTATSF1 (CORUM) [PMID 12226669]; IGF2BP3 (CORUM) [PMID 12226669]; IK (CORUM) [PMID 12226669]; ISY1 (CORUM) [PMID 12226669]; ITCH (CORUM) [PMID 16055720]; LSM2 (CORUM) [PMID 12226669]; LSM3 (CORUM) [PMID 12226669]; LSM4 (CORUM) [PMID 12226669]; LSM6 (CORUM) [PMID 12226669]; LSM7 (CORUM) [PMID 12226669].
CPSF6 is in a complex with LUC7L3 (CORUM) [PMID 12226669]; MAGOH (CORUM) [PMID 12226669]; MFAP1 (CORUM) [PMID 12226669]; MOV10 (CORUM) [PMID 12226669]; MRE11 (CORUM) [PMID 11060040]; MTREX (CORUM) [PMID 12226669]; NCBP1 (CORUM) [PMID 12226669]; NCBP2 (CORUM) [PMID 12226669]; NUDT21 (IntAct/CORUM) [PMID 11060040, 12226669, 14681455, 16055720, 18445629, 20695905 and 1 more]; PABPC1 (CORUM) [PMID 12226669]; PAXBP1 (CORUM) [PMID 12226669]; PCF11 (CORUM) [PMID 11060040]; PLRG1 (CORUM) [PMID 12226669]; POLR2A (CORUM) [PMID 16055720]; PPIE (CORUM) [PMID 12226669]; PPIH (CORUM) [PMID 12226669]; PPIL1 (CORUM) [PMID 12226669]; PPIL2 (CORUM) [PMID 12226669]; PPIL3 (CORUM) [PMID 12226669]; PPM1G (CORUM) [PMID 12226669]; PPWD1 (CORUM) [PMID 12226669]; PRP4K (CORUM) [PMID 12226669]; PRPF18 (CORUM) [PMID 12226669]; PRPF19 (CORUM) [PMID 12226669]; PRPF3 (CORUM) [PMID 12226669].
CPSF6 is in a complex with PRPF31 (CORUM) [PMID 12226669]; PRPF4 (CORUM) [PMID 12226669]; PRPF40A (CORUM) [PMID 12226669]; PRPF6 (CORUM) [PMID 12226669]; PRPF8 (CORUM) [PMID 12226669]; PTBP1 (CORUM) [PMID 11060040]; PUF60 (CORUM) [PMID 12226669]; RBM15 (CORUM) [PMID 12226669]; RBM17 (CORUM) [PMID 12226669]; RBM22 (CORUM) [PMID 12226669]; RBM25 (CORUM) [PMID 12226669]; RBM39 (CORUM) [PMID 12226669]; RBM8A (CORUM) [PMID 12226669]; RNPS1 (CORUM) [PMID 12226669]; SART1 (CORUM) [PMID 12226669]; SF1 (CORUM) [PMID 12226669]; SF3A1 (CORUM) [PMID 12226669]; SF3A2 (CORUM) [PMID 12226669]; SF3A3 (CORUM) [PMID 12226669]; SF3B1 (CORUM) [PMID 12226669]; SF3B2 (CORUM) [PMID 12226669]; SF3B3 (CORUM) [PMID 12226669]; SF3B4 (CORUM) [PMID 12226669]; SF3B6 (CORUM) [PMID 12226669]; SFPQ (CORUM) [PMID 11060040].
CPSF6 is in a complex with SLU7 (CORUM) [PMID 12226669]; SMNDC1 (CORUM) [PMID 12226669]; SMU1 (CORUM) [PMID 12226669]; SNRNP200 (CORUM) [PMID 12226669]; SNRNP27 (CORUM) [PMID 12226669]; SNRNP40 (CORUM) [PMID 12226669]; SNRNP70 (CORUM) [PMID 12226669]; SNRPA (CORUM) [PMID 12226669]; SNRPA1 (CORUM) [PMID 12226669]; SNRPB (CORUM) [PMID 12226669]; SNRPB2 (CORUM) [PMID 12226669]; SNRPC (CORUM) [PMID 12226669]; SNRPD1 (CORUM) [PMID 12226669]; SNRPD2 (CORUM) [PMID 12226669]; SNRPD3 (CORUM) [PMID 12226669]; SNRPE (CORUM) [PMID 12226669]; SNRPF (CORUM) [PMID 12226669]; SNRPG (CORUM) [PMID 12226669]; SNU13 (CORUM) [PMID 12226669]; SNW1 (CORUM) [PMID 12226669]; SPEN (CORUM) [PMID 12226669]; SRRM1 (CORUM) [PMID 12226669]; SRRM2 (CORUM) [PMID 12226669]; SRRT (CORUM) [PMID 12226669]; SRSF1 (CORUM) [PMID 12226669].
CPSF6 is in a complex with SRSF11 (CORUM) [PMID 12226669]; SRSF2 (CORUM) [PMID 12226669]; SRSF3 (CORUM) [PMID 12226669]; SRSF4 (CORUM) [PMID 12226669]; SRSF5 (CORUM) [PMID 12226669]; SRSF6 (CORUM) [PMID 12226669]; SRSF7 (CORUM) [PMID 12226669]; SRSF9 (CORUM) [PMID 12226669]; SYF2 (CORUM) [PMID 12226669]; TCERG1 (CORUM) [PMID 12226669]; TFIP11 (CORUM) [PMID 12226669]; THOC1 (CORUM) [PMID 12226669]; THOC2 (CORUM) [PMID 12226669]; THOC3 (CORUM) [PMID 12226669]; THOC5 (CORUM) [PMID 12226669]; THOC6 (CORUM) [PMID 12226669]; THOC7 (CORUM) [PMID 12226669]; TJP1 (CORUM) [PMID 11060040]; TRA2B (CORUM) [PMID 12226669]; TRIR (CORUM) [PMID 12226669]; TXNL4A (CORUM) [PMID 12226669]; U2AF1 (CORUM) [PMID 11060040, 12226669]; U2AF2 (CORUM) [PMID 11060040, 12226669]; U2SURP (CORUM) [PMID 12226669]; UBAP2L (CORUM) [PMID 16055720].
CPSF6 is in a complex with USP39 (CORUM) [PMID 12226669]; VIRMA (CORUM) [PMID 12226669]; WBP11 (CORUM) [PMID 12226669]; WTAP (CORUM) [PMID 12226669]; XAB2 (CORUM) [PMID 12226669]; ZNF207 (CORUM) [PMID 12226669].